# regulation of attachment of mitotic spindle microtubules to kinetochore

Organism: Canis lupus familiaris
Source: Gene Ontology annotations
Aspect: biological process
Evidence codes: IEA electronic annotation

Any process that modulates the frequency, rate or extent of attachment of spindle microtubules to kinetochore involved in mitotic sister chromatid segregation.

Genes annotated directly (1):
- CDK1 (cyclin dependent kinase 1): involved in, IEA

Identifier: GO:1902423
Synonyms: regulation of attachment of spindle microtubules to kinetochore involved in mitosis; regulation of attachment of spindle microtubules to kinetochore involved in mitotic sister chromatid segregation; regulation of attachment of spindle microtubules to mitotic chromosome; regulation of mitotic attachment of spindle microtubules to kinetochore
Parent terms: is a regulation of mitotic sister chromatid segregation; is a regulation of attachment of spindle microtubules to kinetochore; is a regulation of metaphase plate congression
Regulates: regulates attachment of mitotic spindle microtubules to kinetochore
